H3K4me3_iPS DF 6.9 (part 3 of 3)
Homo sapiens, Harmonizome dataset Roadmap Epigenomics Histone Modification Site Profiles

Set type: histone modification site profile
Association: gene-histone modification site profile associations by modification of histone near gene in cell or tissue
Measurement: histone DNA-binding by ChIP-seq

Genes, continued:
CEP20 PLCB1 LPGAT1 POLM EPHX2 MRPS16 USP20 SERP2 PPCS TAF1A ZNF341 RFX1 KCNG1 IDH3A ADRA1B PHOX2A ZDHHC16 ABCG4 KIF4A MBNL2 AKR7L USP46 TIMM23 PDXDC2P-NPIPB14P TMEM141
MIR3661 FBXW4 MBOAT7 GLYR1 TACO1 KCTD7 AQP11 AKR7A3 SSH2 CFAP43 MYO1D ZCCHC18 MPRIP TPPP LOC100270804 NIBAN1 PSMD11 PSMG1 ZC2HC1A DNAH11 MIR4665 UNC119B MARCKS PLA2R1 LOC643387
ETNPPL GUCD1 RIT1 PRKRIP1 ADAMTS6 SPATA7 TAF6L HGS KCNK3 FUT9 RBSN SP4 EML5 ARL5B THBS1 DECR1 ILKAP YJU2 HSCB PIK3AP1 LOC391322 SYCN HERC2P2 LOC100507217 TANGO2
KAT2A CALR3 MANSC1 SPCS2 ANAPC4 ADPRM HMCES VTRNA2-1 EIF6 CLPX PLPBP TNFAIP3 CCDC28A USP4 NECAB1 CCDC175 TLE1 DTL TTC21A TMCO4 NUDT22 FBXW9 TENT5C TAPT1 RBM48
AUNIP CAPS2 SLC7A6 PRDM2 RNF141 USF1 GAD2 LNP1 TCF12 INTS11 PKIB ATP10A CELF3 PIGN ACAT1 C3orf62 SLC16A10 GTSE1 LIAS SLC35F4 WDR77 LCN2 MEDAG C14orf93 CDC40
LXN TRAK2 INTS3 RAB9A ZC3H3 SHPRH GPR137B PCNA-AS1 GXYLT2 CCDC77 ABHD6 FGF10 STX18 MAMDC2 ELF3 FAHD1 CHCHD6 N4BP2 EEF1DP3 ZBTB40 ABHD10 COL4A3 ATPAF2 PPP1CC RTKN2
SUSD5 ATF4 PES1 ZIC3 FBXO31 NDUFS3 TIMM8A CCNF FHIP1B NAB1 MGC72080 MTMR4 SMNDC1 MAT2A SRSF1 CAMK2B PSMA7 BTN3A1 PI4KA HSD17B7 CFL1P1 TERT ZNF786 SOX5 MXD1
ZBTB24 OPHN1 CBX7 CENPL ANO5 RBBP4 FNIP2 KIAA0232 CBL IFT74 KLHL23 LOC728613 PRPS2 LIN7C TP53 PHLDA2 ZNF700 RAD21L1 GLTP SDR39U1 HEATR5A EPHA8 LOC441242 CCBE1 PLEKHA7
CFAP221 TUSC1 PYROXD2 CKM PTMA MMP16 ARVCF AP1AR ZNF487 CKAP4 ACACA DGKQ LAMA4 GPR3 ADH5 VPS54 SP110 DIS3 SIRT2 FAABTP SCNN1B PLAGL2 PCYT1A PAFAH1B2 C5orf34
ING4 DDX59 LLPH PRXL2A GCFC2 SEPTIN5 SLC71A2 MGAT1 ACOT4 PPM1E CRYBB2P1 ZFC3H1 AGPAT3 TENT2 DPY30 TSSK3 ZNF12 APOB KLF4 VANGL2 PITPNM2 PLEKHM1P1 SEC61A2 CFAP44 RAD51AP2
VAT1L EDNRA TMEM183A TARS1 ACBD6 ME3 NDUFAB1 MRPL44 LINC01816 RASL10A CFAP70 ZNF212 ESPL1 ADAMTS3 MIR371B VDR DYRK1A MDM2 SERINC5 PROK2 SF3A3 EVC2 UFSP2 BOLA3 FAM153CP
POLR2J3 CHDH COX14 IFI27L2 ADPRS NRF1 NIPAL1 CAND2 GARRE1 TPST1 CKAP2L NUS1 RPL30 MYOF SLC22A17 AP4B1 SLC2A6 SFTPB TYMS FARS2 GNAS-AS1 RPS12 MPLKIP RBIS KLHL26
GSTT1 UCP1 SUPT7L PDZRN4 VCPIP1 DGLUCY UFM1 POLD4 SLC35B3 FMC1 RERG TMEM168 TP53INP2 LRRC42 SCARA3 RPUSD4 TXLNGY HCAR1 LEMD2 LOC100506023 ADRM1 ZNF215 ZNF143 ZNRF3 TNFRSF11B
CCT6A2P LIMA1 SETDB1 RSU1 ZDHHC9 DNAAF19 POLR1D CIBAR1-DT EEF1G PAPOLB SPEG AMOT CAT ZSWIM2 MACROD1 PARVA ALKAL1 UQCC3 PLPP1 ZNF426 ACIN1 CHST6 LOC100630923 ARFIP2 HACD3
WDR3 C1orf87 LZTFL1 AMER3 MRPL11 GDAP2 MAX TTYH2 TENT5A TRPC1 ADAMTSL1 RBCK1 IDH3B PLD5 ECT2L RNU6ATAC CAMSAP1 CLASP1 PRKAA2 POLR2J TOP1MT WDTC1 RANBP1 AGPS IRF2BP2
ASAP3 ABCC3 CYP2U1 MIR203B ESRP1 DUSP11 KIF19 TSPAN9 ZNF473 PDCD11 OLFML2B TMEM74 UNC5A NDUFB11 MIMS1 DCBLD1 MYCBPAP MTF1 SLC30A4 RB1 PLCG1 RBFA SLC29A1 C4orf36 WASHC2A
H2BC18 DCUN1D2 CCDC14 SNX13 POGLUT1 INTU MKRN2 CHD8 DCAF6 CXXC4 TMEM163 AADAT CITED1 PTPRJ RYR3 PLAG1 GEMIN8P4 PEX13 ATP5PF NCAPD2 PALM3 DNAJC18 ZNF516 POLR2F AKAP9
KLHL5 COXFA4L3 CSNK1D SHC4 UFD1 SQOR HS3ST6 ZNF816-ZNF321P RXYLT1 STEAP4 RCSD1 LYSET UTP3 RICTOR RIPOR2 AGBL4 PIK3R1 RITA1 CDC123 IL13RA1 C9orf78 POLH ECE2 ADAM11 NDUFV1
IMPDH1 PAN3-AS1 SOWAHB ATP8B5P SLC4A3 LETMD1 TELO2 SBSPON PIP5K1C RHPN1-AS1 SRXN1 COX10 RBM27 ZNF354B RAD54L ZSCAN20 ITGB8 ZNF543 FBXL14 PRCC DNAJC27-AS1 GTPBP10 PIGH MYH7B ATP6V1C1
KCNJ3 AGO2 KCNN2 EFHD2 LOC100128164 PITHD1 ISOC2 SOAT1 PCBP1 CFAP65 GUSB REEP4 SREK1IP1 ZNF343 AGA ERMAP SETD5 ATP11A UBR2 FLI1 SNX29 BTF3L4 DCAF12L2 STK32B ASTE1
SLC6A12 CNOT11 HMCN1 TMEM11 SRRM1 TUFT1 GGT7 GATA4 PGBD2 KCNK10 LDLRAD3 PKD2 ZNF300 TM2D3 HSD52 SNIP1 SDF4 SEPTIN2 MIR212 TMEM35A SPDYA CORO2A SLC25A17 ZBTB43 GPR75
UTP6 BYSL MIR2861 NUBP2 HSDL2 COPA ZNF285 RMC1 ANKLE2 DNAAF5 ABRAXAS1 RNF25 CXCL6 SPATA18 UBE2V2 TACR3 ZNF778 ATP6V1F TSPAN33 ZNF641 COA7 TFB2M RTF1 POFUT2 HOATZ
ABCG2 FUBP1 JKAMP NECAP1 DDX51 MOCS3 POU2AF3 SETMAR SF3B3 JAZF1-AS1 METTL17 ENPP4 BBLN ZNF717 POLR2D ADCY9 LYAR NPTX1 MIR4651 THUMPD3 STX1B PPP6R1 GEMIN2 UBXN10 PDLIM3
CHIC2 BRI3 MPHOSPH8 HS3ST3B1 QARS MIR3655 PLCL2 PIGY LEPROT KCTD10 HIVEP3 CACNA2D1 RAB4B TECPR1 ZNF615 TBC1D4 VSTM2L SH2B1 TOP2B CSNK2A2 DDX12P ANKRD49 TMEM14B KLHL36 SLC35A3
SELENON MAPK1 MPPED1 ARMH1 PET117 GPR162 H1-10-AS1 CMTM8 TTC12 SKAP1 GAK RAPGEF3 DAAM2 URB2 ADAMTS16 NPTX2 SMC6 NBPF1 FBXL21P LOC100288842 MNMIP1 SEMA4B PSENEN DMC1 PRPF8
CCDC107 ALDH1A2 DHH AP2A2 DUSP18 SMARCE1 CWC22 RNF208 ANKRD11 AP1G1 BZW2 GPAT3 RRP1B FAM234A COX15 RAB2B TMX2-CTNND1 SCMH1 ALG10B NFYC BMS1 GBA2 RAB11FIP3 RNF166 PFKL
PLD3 ZKSCAN4 SNAI1 DTX1 RHOB ING3 DIMT1 ATG14 TMEM248 ARHGEF38 SUZ12P1 TUBA1C KICS2 TTLL13 MAN1A2 MTX1 SMG7-AS1 MANBA FRMPD4 CCDC159 NFKBIZ EIF3D SMARCB1 MAP3K20 DYNC2H1
ELMOD3 MISO1 KDM5A RHCG TRAPPC10 LHPP RSBN1 FSTL1 COL21A1 YAE1 RAD51C ZNF765 FAM219A PEX5 TNFRSF10A-DT SOD2 ERAP1 LOC100287015 FAM193A SBK3 ZNF674 CHRNA7 LINC00574 S100PBP MRTFA
ZNF571 ZNF446 TMEM126A GFRA3 ZMYM5 RAB27A ZNF225 UBAC2 OSGIN2 INO80E INVS AP1M2 RAB36 TRIM25 COQ3 NPY5R CLSTN1 GNAO1 TBPL2 HAUS4 MACC1 UTP25 HIPK2 IRAG1-AS1 UQCRQ
FBXW11 GADD45A EIF2B5 ZNF22-AS1 SNORD104 SPSB4 CAND1 GNAZ SF3A2 SYS1 ULK3 HES2 PIP4P2 LAMC1 TBC1D22B STRAP KPTN STAM CLOCK MX1 ZNF134 ADAM9 RNF135 KCNQ2 CDK7
STARD4 OXLD1 SLC35E4 BMS1P1 MRPS11 ADAT3 CCNQ PGD SLC27A6 CABIN1 RAD21-AS1 MARCHF10 SLC25A20 FYRD1 SYK ELMO2 MICOS10-NBL1 ANKRD18DP IFT70A LRP1 CCDC102A OXSM ZDHHC17 POLR1C DNAJB9
ZNF749 RHPN1 CITED2 BCAS2 ZNF71 SDHAP1 CDCA5 IRAK2 ATP1B3 GRK3 GAPVD1 NFE2 FAM161B RGN NUDT12 TM7SF3 AIDA PPAT SLC1A2 TOM1L2 AGMAT MIB1 TSPYL5 NSMCE4A H2AC15
TSEN34 FRA10AC1 RRP9 SNHG29 PGLS GINM1 NRG1 WFIKKN1 DOCK6 ZHX1-C8orf76 CDCA7L FAM124A NOVA2 OXSR1 AJAP1 EMC6 SNRNP48 SLC35A4 BLOC1S4 DENND10 SLC9D1 ZBED11 KRABD3 NMT2 CORO2B
PMS2P1 ISL1 SOS2 OSTC ZNF75A HAUS2 CTXN2 NICN1 ZNF76 VPS35 EFTUD2 KCNB2 NSMCE2 HDHD3 TRIM21 FGD6 DHFR2 CLUHP3 COL9A3 BRME1 SPATA4 CDC73 C10orf53 ANKRD16 TNKS
GIPC1 MYO5A CH25H ZBTB1 VPS33A SLC8B1 SNORD49A ISY1-RAB43 ZNF44 TRPC5 PLK2 TPGS2 TP53TG1 POFUT1 TPCN1 EFR3A KAZN ARMC3 GATAD2A SMC1B ADAMTSL3 ASPNAT STOML2 LMNTD2 VEZF1
ARSG UAP1 SLC43A2 HIP1R TRAPPC8 KBTBD2 SYVN1 AMZ2 ATP6V1C2 LEFTY2 TBL2 HDHD2 XKR7 ADAM15 SLC10A3 SOX7 TRIM52 SUN1 CA13 CYB561A3 STAU2 CNBP AGFG2 ULK4 YTHDF1
SHPK KHDC4 ZMPSTE24 COBLL1 ZNF326 RAD17 ERO1B EOLA2 LSG1 VTI1A STT3B CLEC11A RARA DHRS7 BRCA2 CD99L2 WDR18 CACHD1 FES MED10 PGRMC1 RCN2 SUGT1P3 LSM14B ATAD3A
GNPTAB ADGRA3 ACAN AP1B1 H2AC11 MIR26A2 TP53BP1 GABRD E2F7 CEBPD DDX60L MDH2 WDR5 XPC GORASP1 SCLT1 EML3 POLA1 KCTD5 OSTF1 NOP14 TMC7 IFT172 TGM2 LMTK2
TRAF3IP2 ARRDC2 EIF4H PAPLN AP3M1 ATP7B ANKZF1 TEX22 NSD1 KIF1B ADAM12 SLC24A3 ACTR1B VSTM4 FAM24B-CUZD1 DHX30 NVL ATP1A1-AS1 PBX3 COMMD8 PROSER2 RAP1GDS1 RASSF2 ABCA1 HMGCLL1
TIGD7 UBXN2B PDK3 ALDH1L1 DUSP10 EXOSC9 TJP1 CFAP68 JDP2 SPRED1 POLE4 GMPR2 TUBD1 SPAG7 BCL6B ETV6 RALGAPA2 SLC37A3 THEM6 APH1B FAM89A CCDC157 SLC4A1 LIN28A ZNF542P
DEGS2 ARHGEF28 MBD5 FBXO38 ITGAV OGG1 IFT20 CASK ALAS1 FLJ13224 PGCKA1 L2HGDH UQCR10 MAN2C1 SUSD1 FAM13C CDH6 IMPA2 PRKAB1 NOP9 LNX2 AXIN1 XPO4 ANKRD31 LGI2
TRMT11 ZNG1C EIF2D NUDT18 PPP2R3B IRAK1BP1 DTX3 STARD9 PAK1IP1 GRPEL1 GTF2H2C_2 PTPA EXOC4 APTX PGBD4 COXFA4L2 SRSF5 SNORD52 ZFAND2B TRAPPC13 MTRES1 KDM4D SIVA1 IP6K1 COPG2
RBBP5 MED19 FOXI2 VAMP1 DRC11 RPL36A GAN WBP1L EDEM2 PRXL2B MAP3K15 FAM76A RARRES1 ATG12 B3GALT4 PARG PRMT2 PCED1A TNFAIP8 STARD5 PTCD3 LINC00473 PIGF RAP2A GABPA
RHOG MUM1 CFAP69 RAP2B QTRT1 TNFRSF1B GFM1 MBD4 FAF2 PLGRKT GINS4 TMEM106B NDUFA7 FAM234B NAA60 SERINC4 ADD3 FCHO2 WAC RAB3C CPQ MAD2L1BP CBLN4 CPSF2 RBM10
HPS1 SAR1A PITRM1 SP2 EIF4B MYLK-AS1 QDPR ZNF510 NRDE2 SMARCC2 CENPH GAB2 CFAP418 NYAP1 ZNF785 GALNT10 FAU GALK2 NIPSNAP2 MXD3 ZNF566 GGPS1 NUSAP1 ZNF622 SPAG9
CAB39L FAM91A1 CPSF3 TMED4 EXOC5 OLFM2 VPS4B TBCK FDPS CYC1 TXLNA ALG8 PLIN2 SPIN3 LIM2 HYDIN GAS2L3 MYEF2 ACTN3 PML VTRNA1-1 TUBG1 RNASET2 RPUSD1 USP10
CHAC1 PNMA8A KATNAL2 TBC1D8 SPOCD1 CSRNP3 RBM20 SMPD4 SMIM20 ARL8A MIR1249 PNKD STIMATE-MUSTN1 EHHADH CYP24A1 ZNF562 ARAP1 NAT14 APCDD1 ZNF18 SUCO YY1AP1 DHRS12 TRMT6 DCTN6
NTAQ1 ACADM CDK10 ZNF764 GRIK1 MRPL37 CCDC38 LRP11 LRRC8C CNTNAP5 TOX4 LY6K ABHD14A ZNF800 MSH3 GREM2 GPR26 SLC25A33 CPED1 FBXW2 NLN ZNF879 H4C13 RAD51AP1 COMMD3
MRPL47 MIR564 DNAAF1 SNORA24 HOXD9 INPP5A FZD4 KANSL1L GALNT11 WDR75 BCO2 PHF24 SYN2 CDC42BPB NQO1 SRPK1 TMEM230 PNMA3 NAMPT ATP8A2 LIPT2 GTF2B STAR F2R PPP4R3B
MICAL2 NIFK GNL3L PKHD1L1 CDC42SE2 RRM2B ECH1 ITGB5 LTV1 GAS7 DLD ATP8A1 TMEM205 ZSCAN21 UFL1 TIMM10 ARL6IP1 SENP5 COX5B PQBP1 CCDC3 IL7 ACTR10 CHMP4C CCDC167
ZDHHC21 INO80B-WBP1 IPMK TMX3 TMEM234 TMEM106A SAR1B TEX26 OSBPL3 DNAJC25 PLA2G4C BTBD17 MFSD2B CIMAP3 BATF3 MAL TMEM14C PLCD3 NAA40 DCBLD2 ZNF471 IZUMO4 TRPA1 YRDC RCOR3
WIF1 RGS7 VCF2 STN1 EIF1B SHE SPTY2D1 GAS1 P2RY6 PYGO2 CPLANE2 PSRC1 NIF3L1 ARHGEF26-AS1 CFAP210 CEP112 ERC2 ZNF793 ADAMTSL5 MDP1 FBXO4 BAG1 VAMP4 TRMT1L BFSP2
TRIM14 PTPN5 DZIP3 HLF AKT1 ZNF410 KIF22 PANX2 CRTAC1 PCDHAC1 ST8SIA6 SLC30A2 LOC283194 FBXL20 FARP1 STMN1 UGT3A2 LDB1 NUDCD2 ANTKMT ZNF830 SSU72 ARMC5 METAP1D ITFG2
TMEM59 MAMLD1 KLF14 ALDH1L2 ALDH1A3 STAG1 AMIGO2 LACTB CMBL STIL MGC16275 SCPEP1 CFAP20DC EEF1AKMT3 TFPI2 SLC25A13 FOXO1 GCLM RUNDC3A LOC100192426 CD44 ARPC3 WASHC2C EFS SYCE3
TAF13 DENR GATM NKX6-3 LMAN2L CR1 FRS2 URB1 SNHG10 PKP4 ASXL2 LGALSL DDX52 MRPL50 DBR1 SUSD6 THSD1P1 NUDT8 CCNE1 TMEM61 PRRC1 CERS1 GID4 SSTR5 HIGD2B
GSC QSER1 CAMKMT LOC100132891 RRN3 TRA2A ZNF675 SRCAP SRSF11 TSTD2 RIN3 RIC3 ZBED3 USO1 MAP3K10 ZNF451 BPTF CTBP1 ZDHHC8BP SARS2 TTLL6 SPSB3 PCDHA8 SEMA3C PABPC1
RIOX2 DCHS1 CCNA1 STOX2 ACAD11 DNAJC11 DNAJC25-GNG10 MAN2B2 CHMP1B ALG10 GPRC5A CNPY4 ANKRD28 FBLL1 RGS2 DTYMK FAM174A PLCXD1 DDX60 FAM27C CYYR1 PALB2 RNGTT VWA8 CSNK1G1
PDZD8 COG1 DKC1 ERICH6 PORCN NOTCH1 BORA LOC392232 PRDM5 FBLN5 FZD3 WASF1 LOC730102 MOCS2 CCDC169-SOHLH2 IGF2BP2 SIK2 MVB12B ZNF287 ACADS YES1 ETV3 SLC66A1LP USP11 COQ10B
WASHC5 MED27 KAT7 CCT8 ACVR2B VRK2 UBE3A CD200 PIN4 BHLHE40 WDR45 PYGB EMC3 MEMO1 H1-0 DCAF16 TMED3 TBC1D5 RALY SYNJ1 RBBP7 MAK16 GCDH TUSC3 SWAP70
TOR1B CAMTA1 NFYA COL5A1 ERCC6L2 ATE1 GRB10 APLF MET ZNF33B TBCE MIR4667 TMEM175 DUSP3 SLC38A12 ANKRD36 C5orf52 COQ8A C22orf23 OXGR1 DDX50 SMIM14 BRPF3 MITF NOVA1
H3C6 ACSF2 CPXM1 TACC3 TTC21B URM1 MIS18BP1 ATAD1 FBXL5 ZFP3 B4GALT4 EXOC3-AS1 PLEKHO2 POM121C RPRD2 NCKAP5L HMBS PELI3 MARCKSL1 MMADHC KPNA6 SGCB PTPN13 SFT2D1 WNT4
ANKRD37 RABEP2 FSIP2 LIMK2 FAM3B NHSL2 PDXDC1 ADAMTSL4 LOC100130451 FBF1 UTP23 VGLL2 GSTM2 CDH18 SLC26A6 PPP3CC RAB5A MIR639 ZNF682 CNST HSPE1-MOB4 MAP3K4 RRP7A LRRC28 SUV39H1
CEP78 EEA1 WDFY2 MRPL13 C2CD5 BRAP HDGFL3 PFKM PREX1 ZNF408 METTL18 NABP1 GAB1 SLC9A3-OT1 KXD1 PAK6-AS1 ZNF354C PAH STEAP3 ARPP19 FRMD3 CARS2 CAPN7 LPP-AS2 CAMSAP2
TICAM2 NFS1 CLCN4 SLC12A8 PIGS MIR3131 SLC19A3 TDRD7 FAM13B OTULINL PLPPR3 ADM ZSCAN16 CHRNB2 AKAP5 FPGT HOMER1 MTHFD2L SMO GPHA2 PFDN2 M1AP RRP15 NAB2 ASPG
PPP1R3C SCAF11 DHRS7B FAM120B MGAT3 USP43 CDKN3 RAB23 HTR1E WHRN ACTG1 TMEM41A AFAP1L1 ABCA3 RBM12B GOLGA3 PMS2 IFT52 CLDN6 MTMR7 GOLGA5 PLCXD2 WFDC2 NSRP1 LINGO3
C1QTNF6 KDM5D CTR9 ITGA3 PGM2 ABCC13 UHRF2 CLDN3 BCS1L SIRT5 TMEM72-AS1 TRPC7 FERMT2 FDXACB1 MTBP MTHFSD MKRN1 PRKACB COPS6 FOXP2 PTGER3 CTCF LOC100506083 SLC27A3 RMND1
ARID4A ZBTB48 ARID3B POMT2 EXOC3L4 TSPAN15 TPD52L2 WNT7B TMEM52 DTWD1 ZNF623 ADSL OIP5 CANT1 ZSWIM4 EFHD1 LRRK2 RUFY1 PTPN1 CDC23 SOCS7 PEAK1 PRELID3A DRG1 DNAAF9
BMPR1A EPHX4 ARHGEF37 EOGT HCN4 TBC1D9 ALS2 VAV3 PTPN18 ZNF804B RAP1GAP2 LAMTOR4 HNRNPH2 DUSP14 HAUS3 ZNF568 NDUFA11 VPS37A DISP3 ARSK C1GALT1C1 ARHGEF17 ZNF791 RCAN1 LYPD6
KRI1 MTREX WARS1 DKFZP434A062 HACD4 ATP23 DPH5 ZNF577 MIGA1 PTPRE ATP5MC3 CCZ1 CA3 PPP1R2 ARFGEF1 GATD1 HMOX1 ANKRD40 ITCH ZNF75D GAL BUD23 DNPH1 FTO ANPEP
CCDC59 MIR636 SELENOK HSBP1 ELF4 METTL4 METTL21A CRIP2 MRPL39 MIR1181 PAWR BAALC TSR1 ATP1B1 ZNF235 CLU ZNF70 SLC30A1 NOL8 CYTH3 GLRA2 PLEKHG1 ADIPOR2 ASCL1 HCFC1
KGD4 ATG2A CFAP276 SPART-AS1 COMMD1 HYPK POLR2M USE1 TMEM121B ATAD5 AASDH KANK2 FAM131C DPYSL4 SERAC1 LOC284023 WNT9A BET1 TMOD2 NUDT11 SLC26A11 PSMA3 PLA2G12A CCZ1B CFAP97
CIT YIPF4 FOXQ1 ALOX15P1 LRRFIP2 ATRNL1 TRUB2 SLC35E1 FAM171B NCK1 ARL6IP6 UBQLN4 SIL1 BZW1 RAVER2 POP4 TESK1 ACTR2 TSNARE1 MRPL2 DYNC2I2 VAMP5 TRAPPC4 SNX17 DMTF1
DYNLT2 TNFRSF18 MCM3 TNK1 CIMIP6 TIGD5 LOC202181 HACD2 TUBB6 CALCOCO1 XRCC2 MMS22L UBTD1 VIPR2 INPP5F MIR193A CD2AP MAST2 LHCGR SF3B6 DDX55 MBIP CRYL1 SYTL2 ANK2
SMG1 BCAM LMOD1 YWHAG DCLRE1B IL10RB SOX1 GPS1 DCPS CABP7 ARMC7 ZNF271P LOC150776 MROH8 INTS7 TSHZ2 TRAFD1 SFXN1 PLEKHH1 LOC375196 ZNF563 CEP290 CEP76 C14orf119 AHCYL2
C1orf220 LCA5 RASGRF1 NOL7 SLBP SLC35F3 SEC22C ATP2C2 ZKSCAN7 RPL36AL ATP9B DHRS4L1 HERC6 HNRNPUL2 CTBS HNRNPA1L2 ZYG11B AP1S3 ZNF875 COL27A1 SOD3 MED13L TMTC2 GPATCH4 FSD1L
SPG7 IPPK CTTNBP2NL SENP3-EIF4A1 UBE2G2 UPF3A SELENOI CEP57 MRPL58 ATP5F1C TSPAN3 LIPT1 ZNF23 OSMR BTBD1 SLC17A5 ING2 PLSCR4 BLOC1S2 LAMTOR3 USP5 TRNAU1AP LOC399815 SF3B2 DIAPH1
NME7 CCDC87 MFSD1 DIRAS1 BBS10 CNOT7 ZC3H13 UGGT2 ARHGEF12 OPN3 KBTBD8 NR2C2 NRBP1 SGSH WDR74 GPR37 HERPUD2 TM9SF1 ELOVL7 YWHAQ ZNF470 NTPCR OAS3 PEX12 GRAMD1C
CHRNA4 PPP2R5C PRMT5 HDHD5-AS1 RAB5IF ZFP69 SCAI GABRA3 TRIM8 FXYD7 PAXIP1 DNAH9 ESCO1 GJB3 SLFN11 RPS20 SLC22A15 RPGRIP1L MCEE CYSTM1 TDRKH SEC63 USP1 LOC100128398 CBLB
ILDR1 MYORG SLC25A46 SF3A1 SERTAD2 DNAJC14 SLC71A1 SLIRP-OT1 LRIF1 TRIM56 NTHL1 ZNF506 IGHMBP2 DGUOK ZNF346 BLOC1S5-TXNDC5 MTIF3 PRKCQ NF2 SLC16A13 TEC UBE4A ZSWIM1 TMEM65 DGCR6
EXO1 CHPT1 FBLN2 AFG2A NBR2 STX16 WBP11 SEC14L5 ZSCAN32 EPS8 DET1 KCNC4 PRIM1 UBE2A SYNJ2BP EIF3L ETF1 COPS7B SOX8 PSMB1 CPTP PRORP RGS7BP BNC2 FAM8A1
GEN1 SAFB STK32C CHSY1 PCDHGC4 FUCA1 TCF21 SLC25A4 SLC25A44 C1D DHX29 DUS4L C12orf60 EXOC1 NXF1 FKTN CYCS DKK1 RNF138P1 LOC729506 CDK5RAP1 ZNF418 FAM167A WDR4 MMP24
PHOSPHO1 MIPOL1 CCDC68 STARD7 GNRHR2 ZNF845 TIAM1 NDUFA10 SETD7 ETV7 MTSS2 FA2H MTNR1A SLIT3 COQ2 RASEF ELOVL4 DYM DMAC2 DTX2 SLC2A14 CEBPG CBX3 GPT2 C1QL4
KIF18B SNX16 SERPINE2 DNM3 FBXO44 MANEAL CCDC93 IFITM3 DPP8 EIF4EBP2 MTHFR ICE1 AQP3 CHRNA5 TMTC4 YIF1B ASB3 MED15 RTCB RNF6 NAXD PEX1 SEPTIN3 TBC1D16 LRRC1
ELAPOR1 RTL6 MAGOHB SLC5A7 NAA80 CINP NOG BCAT2 MRPL48 COLEC12 PRSS22 RPL7A TACSTD2 IL4R HBP1 ZNF391 RLIG1 CTNNBIP1 CELF1 ZNF783 ELAC2 TONSL ANKRD27 AFG1L WNT9B
GARIN5A ACE DNAJA3 KCNQ5 RECQL5 SMG9 JUN ERLIN1 DCTD FIBCD1 SOWAHD EPHB6 LOC100130950 RIMS1 KIFAP3 PIK3R2 COL22A1 RBKS PIGK PDE3A ZWINT RPS23 CA4 POLR3G EMC7
PCSK7 NFATC3 FAS GPR39 SMPD1 MAPK8IP3 YWHAH-AS1 KRTCAP3 OTUD5 LIMS1 ARMC6 PNRC2 LETM2 CSTB C6orf89 ZNF37BP LOC220729 TYW3 ZNF485 CAPN10 KIF6 POGLUT3 LOC401052 METTL2A SPIN1
ACTL9 STEAP2 DIPK1A TGFBR1 CERCAM PELO B4GALT6 NKIRAS2 PCCB TMEM223 TAX1BP3 CDC50A DNAI4 TNFRSF10A SPG21 QPCTL RUSF1 SLC25A14 DYNC1LI1 SV2B ZNF629 ANKRD34A MIR2110 OST4 XYLB
TRIM13 DYDC2 MTPN SCLY SYDE1 FAHD2A CHRAC1 PAMR1 APBB2 OSBPL11 TMEM150C CDC14A AVPI1 RNF4 GADD45G SERPINB1 MVD HOXB1 IGFBP7 OBI1 GALNTL6 KRT222 ARF6 CHTF18 FOXC2
MTERF4 RASGRP1 MIR718 VWA3B CT62 SNORD38A WDR41 MRPL1 LONRF1 FBXL18 MELTF TMEM169 MGAT5B C9orf72 SLC29A3 ZNF490 ATP6AP2 SERTAD1 CDH11 STIM1 TTC4 NRK IFT27 CHST4 PATJ
PLPPR4 ZNF706 RNF139 SLC18A2 TMEM243 FAM229B BTRC FANCE LOC728323 HEXD TAF1C DNAAF8 NEO1 ORAI2 HBEGF PCLO LRRC38 TIMM9 SNORD25 FAM217B ABCC6P1 SOBP AVEN SCAF4 PDLIM1
KLHL12 TFR2 CTSZ EML4 CRACDL APAF1 PRORSD1P C15orf61 TRIM2 PFKFB2 REV1 ADGRL4 KIF27 ANKS1B DGCR8 NALCN LCORL MRGPRF SUV39H2 ITPRID2 ANKK1 UBE2D3 MRPS23 C19orf47 C11orf71
CPNE7 MIR638 PHB2 TADA2A F2RL1 YTHDC2 FAM86DP H2BC21 ACAA2 SPMIP4 LRP10 RAB8B FDX2 ZNF843 METTL13 WSCD1 ING5 POC5 KDM1B PPP4R2 CAPRIN2 SNX10 ZBTB5 TMEM120B MRE11
C22orf39 THOC5 ADRB1 MNT COMMD10 COA6 KCMF1 LOC642852 TMEM217 SMC3 DBN1 MSANTD4 RASSF1 DLX4 HNRNPR SEC61A1 ZFAND3 SAYSD1 ST3GAL6 NOL4L ARPIN RERE DENND11 PPP2R2A TDP1
HADHA HEXA IGFBPL1 ENTPD2 MT1M CYP2J2 CAPN15 SNHG20 HECTD2 TM9SF4 TGFBI INPP5J CREBL2 PIAS2 PIGU MYL12B UBAC2-AS1 PRCP SLC30A5 MARVELD1 RASA2 CTDP1 SAXO2 LYST TIGAR
ACAD9 KREMEN1 ULK2 RASA1 GSTCD PTRHD1 HDAC4 TADA3 WSB2 TMEM215 LPCAT3 MRPL32 KCNK9 C19orf44 GDNF ELMOD1 TTC8 GUSBP5 ZNF585A UBALD1 SLC38A10 PGAP2 CHCHD1 TMEM129 IRF1
ERP29 SLC6A17 KLHDC9 YIPF3 PNPO PRSS35 CLIP3 DERL2 PKD2L2 DR1 NHEJ1 EMID1 FHL3 NOSIP CRELD1 SLTM AGL RBMS3 AMIGO1 TUBB3 SLFN13 APPL1 ZBTB35 FAM110C TMEM62
MYNN LIPG EXOSC3 SEC23A SLC9A2 ZNF286B CACNA1B PPP1R8 CRYGN CD164 SGO1 NEFL ARHGAP5 EHD1 ACOT8 PRDX5 ZC3H18 CEP55 MAPK10 PRKAR2B GPX1 GATB SMIM10 HELT PTCHD4
ZNF805 TRIP12 ANXA4 DCAF12 SNAP29 BRCC3 NIT2 LOC647323 OTUD6B MEIOC EIF2B2 FAM216A LOC145783 CCNT2 C1QC CCT6B CCS TMED10 CFAP263 HTT-AS INPP4B TSEN15 CACNB2 JPH2 RPUSD3
ZPR1 NUDT5 TRNT1 GMCL1 PFN1 HEBP1 TNNC1 SPAG17 PMPCB KY TRIP13 MIR1258 LSM10 GUCY1A2 FOXA3 SGMS1 WSB1 SLIT1 KDM6A SELENOV VAPA CEP295 GALNT3 BOD1L1 ZNF114
FRMPD1 BLCAP MTARC2 TNFRSF10D RAB3IL1
